# non-syndromic X-linked intellectual disability 103

Organism: Danio rerio
Source: Alliance of Genome Resources disease annotations
Evidence codes: IEA electronic annotation

A non-syndromic X-linked intellectual disability characterized by intellectual disability and facial feature anomalies that has material basis in hemizygous mutation in the KLHL15 gene on chromosome Xp22.11.

Associated genes (1):
- klhl15 (kelch like family member 15): implicated via orthology, IEA based on KLHL15 (Hsa)

Identifier: DOID:0112020
Synonyms: INTELLECTUAL DISABILITY, X-LINKED 103; KLHL15-RELATED CONDITION; MRX103; XLID103; X-linked intellectual developmental disorder 103; X-linked mental retardation 103
Parent terms: is a non-syndromic X-linked intellectual disability; is a X-linked recessive disease
